# endochondral bone morphogenesis

Organism: Gallus gallus
Source: Gene Ontology annotations
Aspect: biological process
Evidence codes: IMP mutant phenotype

The process in which bones are generated and organized as a result of the conversion of initial cartilaginous anlage into bone.

Genes annotated directly (1):
- BMPR1B (bone morphogenetic protein receptor type 1B): involved in, IMP PMID:8951071

Further genes annotated to more specific terms (18):
- A0A8V0ZYL9
- ANXA2 (annexin A2)
- ATF2 (activating transcription factor 2)
- BMP4 (bone morphogenetic protein 4)
- CER1 (cerberus 1, DAN family BMP antagonist)
- CTDSPL2 (CTD small phosphatase like 2)
- DLX5 (distal-less homeobox 5)
- INPPL1A (inositol polyphosphate phosphatase like 1A)
- MMP13 (matrix metallopeptidase 13)
- NPPC (natriuretic peptide C)
- NPR2 (natriuretic peptide receptor 2)
- PHOSPHO1 (phosphoethanolamine/phosphocholine phosphatase)
- SDC3 (syndecan 3)
- SHH (sonic hedgehog)
- SOX9 (SRY-box 9)
- STC1 (stanniocalcin 1)
- TRPV4 (transient receptor potential cation channel subfamily V member 4)
- TSKU (tsukushi, small leucine rich proteoglycan)

Identifier: GO:0060350
Parent terms: is a bone morphogenesis
Child terms with annotated genes: endochondral ossification (6); cartilage development involved in endochondral bone morphogenesis (13)
